styloglossus
Mus musculus, Alliance of Genome Resources curated wild-type expression

Identifier: EMAPA:18279
Parent terms: part of tongue extrinsic muscle
Aspect: anatomical structure

Genes expressed here (2):
- Pygm (muscle glycogen phosphorylase): (TS23, RNA in situ) PMID:21267068
- Tmem14c (transmembrane protein 14C): (TS23, RNA in situ) PMID:21267068
